Organism: Homo sapiens
Source: Harmonizome dataset GeneSigDB Published Gene Signatures
Set type: PubMedID
Association: gene-PubMedID associations by PubMedID of publication reporting gene signature
Measurement: association by data aggregation

Genes (244):
ABCC3, ACOX2, ACSL3, ACTN4, ADIRF, AGO2, AK2, AMFR, ARF1, ARHGDIB, ARL6IP1, ARNT2, ASF1A, ATP5MC1, ATP6AP1, ATP6V0A1, AURKA, BAG4, BIRC2, BKGD, BMP7, BRAF, BRCA1, BTF3, BUB1,
BUB3, C4B, CAMP, CASP1, CASP3, CASP7, CCNG2, CCNH, CD3D, CD4, CD58, CD59, CDC123, CDC6, CDH1, CDH11, CDH12, CDH3, CDK1, CDKN2D, CDKN3, CDV3, CDX1, CEBPB, CEBPG,
CENPE, CENPF, CES2, CETN3, CFB, CHAD, CHI3L1, CHI3L2, CHN1, CKS1B, CKS2, CLDN3, CLDN4, CLGN, CLTC, COX17, CSE1L, CSK, CSRP2, CST6, CXCL9, DAZAP2, DNAJC12, DNMT1, DUSP4,
DUSP6, DYRK4, ECHDC1, EPHX2, ERBB2, ETFA, EXOSC9, EXT2, FADD, FAM120A, FAM3C, FANCA, FGF12, FOLR1, FOXC1, FPGS, FUBP1, GARS1, GART, GATA3, GATM, GLG1, GPR19, GPSM1, GRB7,
GRIK3, GSE1, GSTK1, GSTM3, GSTP1, GSTT1, H2AZ2, H3-3B, HDAC2, HOXB6, HTATIP2, ID4, IDH2, IFI6, IFITM1, IFT46, IGBP1, IGFBP2, IL13RA1, IMPA2, INPP4B, INSM1, ISG15, ISG20, ITGB4,
KDM5A, KIT, KRT13, KRT18, LAMA3, LFNG, LSM1, LYN, MAPK8IP2, MCM3, MFAP2, MMP1, MMP7, MS4A1, MTHFD1, MUC1, MUM1, MXI1, MYB, MYBL2, MYO6, NDUFA7, NDUFB5, NFIB, NINJ1,
NLRP2, NME1, NME2, NMI, NRIP1, OSTF1, PAPSS2, PARD6A, PAXIP1, PCLAF, PCM1, PCNA, PDCD4, PDCD5, PDHA1, PDIA4, PDXDC1, PEX1, PGM1, PHB2, PHYH, PIGT, PNMT, POLB, PPFIBP2,
PPOX, PPP2R5A, PRAME, PRKACB, PRKAR1A, PRKCI, PRNP, PSMA3, PSMC6, PTPRN2, PUM3, RAB3A, RABEP1, RBBP8, RBM8A, RBX1, RCAN1, RCC1, RECK, RFC4, RPA3, RPL11, RRAGA, SALL2, SDC1,
SEM1, SEMA3B, SEPTIN7, SFRP1, SGCD, SKP1, SLC39A6, SMAD2, SNRPB2, SNRPD1, SOX4, SQOR, SREBF1, SSR4, ST3GAL4, ST6GALNAC2, STAT1, STK24, STX3, SYNGR1, SYT17, TARBP1, TCEAL1, TCF3, TCF7L2,
TFF3, TFRC, TGFBR3, TLR5, TOP2A, TOP2B, TP53BP2, TRAF4, TSG101, TTLL4, TYMS, UBE2Z, UCHL1, UTP18, WNK1, XBP1, YIF1A, ZBTB4, ZFHX4

Set: 19204204-SupplementaryTable7
Study: PMID:19204204
Link: http://genesigdb.org/genesigdb/signaturedetail.jsp?signatureId=19204204-SupplementaryTable7
